# Perivascular cell, Fetal lung

Organism: Homo sapiens
Source: CellMarker 2.0
Tissue: Fetal lung
Condition: normal

Marker genes (1):
- CLEC4M (C-type lectin domain family 4 member M): experiment (PMID 32946807)

Papers: New avenues for systematically inferring cell-cell communication: through single-cell transcriptomics data. Cell reports 2020 (PMID 32946807)
